axo-dendritic protein transport (GO:0099640)
Mus musculus, miEAA, GO Annotations indirect mature

microRNAs (9):
- mmu-miR-15a-5p
- mmu-miR-181a-5p
- mmu-miR-185-5p
- mmu-miR-340-5p
- mmu-miR-3473a
- mmu-miR-741-3p
- mmu-miR-758-3p
- mmu-miR-882
- mmu-miR-9-5p
